Organism: Homo sapiens
Source: Enrichr library Elsevier Pathway Collection
Set type: genes taking part in a curated pathway
Resource: http://www.transgene.ru/disease-pathways/

Genes (30):
AR, ATM, ATR, AXIN2, BMI1, CCND1, CDKN2A, CTNNB1, DKK1, DVL1, ERG, FRAT1, GSK3B, H2AX, IL6, LEF1, LIG1, LRP6, NCOA4, PCNA, SMAD3, SRD5A2, TCF7, TGFB1, TGFB1I1,
TGFBR1, TGFBR2, TNK2, TOP2B, WNT10B

Gene set: Androgens Promote Scalp Dermal Papilla Regression
